Organism: Rattus norvegicus
Source: Rat Genome Database disease ontology annotations
Evidence codes: ISO sequence orthology

Genes annotated directly (1):
- Stn1 (STN1 subunit of CST complex): ISO from OMIM; ISO from ClinVar PMID:25741868

Disease: Cerebroretinal Microangiopathy with Calcifications and Cysts 2
An autosomal recessive multisystem disorder characterized by premature aging, pancytopenia, hypocellular bone marrow, osteopenia, liver fibrosis, and vascular telangiectasia resulting in gastrointestinal bleeding. (OMIM)
Identifier: DOID:9005983
Synonyms: CRMCC2; STN1-RELATED CONDITION
Parent terms: is a Cerebroretinal Microangiopathy with Calcifications and Cysts
